GO term: NADP+ metabolic process
Species: Danio rerio
Database: Gene Ontology annotations
Description: The chemical reactions and pathways involving nicotinamide adenine dinucleotide phosphate (NADP+), a coenzyme that interconverts with its reduced form, NADPH, in many redox and biosynthetic reactions.
Identifier: GO:0006739
Synonyms: NADP (oxidized) metabolic process; NADP (oxidized) metabolism; NADP (reduced) metabolic process; NADP (reduced) metabolism; NADP metabolic process; NADP metabolism
Parent terms: is a purine nucleotide metabolic process; is a nicotinamide nucleotide metabolic process
Child terms with annotated genes: NADPH regeneration (6); NADP+ biosynthetic process (1); NADP+ catabolic process (1)
Aspect: biological process
Evidence codes: IMP mutant phenotype

Genes annotated directly (2):
- naxd (NAD(P)HX dehydratase): acts upstream of or within, IMP PMID:41621837
- naxe (NAD(P)HX epimerase): acts upstream of or within, IMP PMID:41621837

Further genes annotated to more specific terms (8):
h6pd, g6pd, tkta, shpk, nadk2, nudt17, pgd, pgls
